Organism: Caenorhabditis elegans
Source: WormBase anatomy annotations

Genes expressed here (6):
- C50F7.5 (Basic proline-rich protein): WBPaper00040986
- egl-18 (Putative transcription factor egl-18): WBPaper00004833
- elt-6 (Transcription factor elt-6): WBPaper00004833
- fkh-4 (Forkhead box protein fkh-4): WBPaper00040986
- hlh-1 (Myoblast determination protein 1 homolog): WBPaper00001358 | enriched, WBPaper00061340
- pal-1 (Homeobox protein pal-1): WBPaper00040986

Genes expressed here: enriched, WBPaper00061340 (299):
acr-15, acs-17, act-3, act-4, agxt-1, alh-12, alh-8, anmt-3, aqp-2, asd-2, atf-4, B0310.1, B0379.1, best-23, bgal-1, C02D5.2, C05D11.5, C05D9.3, C07E3.9, C08F1.11, C12D8.21, C16B8.4, C27B7.7, C27B7.9, C29F5.1,
C32E12.4, C33D9.8, C46G7.2, C48B6.9, C48E7.6, C49A1.10, C51E3.9, cah-5, calu-1, CD4.1, ceeh-2, ceh-13, ces-2, cest-16, cey-1, clec-233, clh-1, clhm-1, clik-1, cor-1, cpl-1, cpn-3, cpna-1, cpna-2, cri-2,
csq-1, cwn-2, D1086.12, D2007.1, D2045.9, D2063.1, D2092.4, deb-1, DH11.2, dhp-2, dhs-29, dim-1, dlc-1, dys-1, E01G4.3, E04F6.10, E04F6.9, EGAP4.1, emb-9, endu-1, epi-1, exc-15, exc-5, F07H5.13, F08F3.10,
F09B9.4, F10A3.11, F13D12.5, F13G3.10, F13G3.12, F13H10.5, F15B10.3, F19C7.3, F19C7.8, F20D6.10, F21C10.7, F21D9.4, F21H7.3, F31E3.2, F36F2.1, F37H8.5, F40F8.5, F41B4.1, F42H10.3, F43B10.1, F44B9.2, F44E5.3, F46C5.6, F47B10.8, F48F5.6,
F53A3.1, F53F10.1, F53G2.1, F54D11.3, fbxb-48, fbxb-59, fbxc-24, fbxc-27, fkb-4, fkb-5, gana-1, gei-15, glb-8, gldi-9, gly-4, gpd-2, gpd-3, gsnl-1, gst-22, gstk-2, gta-1, heh-1, hpo-28, hsp-12.1, hsp-12.2,
icl-1, igcm-2, ikb-1, ins-6, K02B7.3, K02D3.1, K07E8.6, K08C7.6, K08C7.7, K08E7.8, K09A9.6, K11D9.3, ketn-1, kvs-5, lbp-2, ldh-1, lec-2, lec-5, lect-2, let-2, let-268, lev-11, lev-9, lin-39, lpr-2,
M03B6.5, M03D4.4, M04G7.2, mai-1, math-4, mdh-1, mig-17, mig-18, mlc-1, mlc-2, mlc-3, mlp-1, mtcl-1, mtcu-2, mup-2, mxt-1, myo-3, nas-28, nas-39, ncs-4, nhl-1, nid-1, nrf-5, nssp-85, osg-1,
ost-1, pat-10, pat-2, pat-3, pat-9, pccb-1, pck-1, pck-2, pcp-5, pcyt-2.2, pfn-3, phy-2, picc-1, pqn-24, pqn-42, pqn-48, ptr-12, pvf-1, pxn-2, R03E9.2, R04B5.6, R05D7.1, R06A10.4, R151.1, ric-7,
rpl-7A, rplp-1, rrc-1, rsu-1, set-18, set-30, sfxn-5, sgca-1, sgcb-1, sgn-1, spi-4, spp-10, spp-15, spv-1, sri-11, srp-1, stn-2, strl-1, sup-12, sup-9, syg-1, syg-2, T02D1.8, T03G6.3, T05A7.1,
T05A7.11, T05A7.13, T05C12.15, T05G5.1, T09B4.8, T10G3.1, T12D8.9, T13C2.3, T13H5.1, T21B6.3, T22C1.6, T22H2.4, tag-18, tag-196, tag-278, test-1, tln-1, tmc-2, tmd-2, tni-1, tns-1, tnt-3, tsp-15, ttn-1, ttr-16,
ttr-35, ttr-36, twk-18, twk-31, twk-8, txt-14, unc-120, unc-15, unc-27, unc-44, unc-45, unc-54, unc-62, unc-68, unc-82, unc-87, unc-89, unc-95, unc-96, unc-97, unc-98, upb-1, W03G11.3, W04H10.5, W05F2.4,
W06A7.2, W08A12.2, Y37D8A.2, Y45F10B.13, Y47H10A.4, Y55B1BR.6, Y56A3A.7, Y57G11C.40, Y60A3A.21, Y69E1A.5, Y71F9AR.2, Y71H2B.4, Y73B3A.1, Y73F8A.26, Y82E9BR.6, Y9C2UA.1, ZC247.2, ZC374.2, zig-10, zig-7, ZK1058.9, ZK822.1, zmp-1, zoo-1

Structure: MSppappp
Embryonic cell of pedigree MSppappp.
Identifier: WBbt:0006450
Parent terms: is a body wall muscle cell from MS lineage; is a embryonic cell; is a DLR muscle
